Organism: Homo sapiens
Source: Probes & Drugs

Targets (9):
- HDAC1 (histone deacetylase 1): biochemical pActivity 4.85
- HDAC3 (histone deacetylase 3): biochemical pActivity 5.13
- HDAC4 (histone deacetylase 4): biochemical pActivity 7.7; cellular pActivity 6.92
- HDAC5 (histone deacetylase 5): biochemical pActivity 8.0
- HDAC6 (histone deacetylase 6): cellular pActivity 5.51
- HDAC7 (histone deacetylase 7): biochemical pActivity 7.52
- HDAC8 (histone deacetylase 8): biochemical pActivity 6.55
- HDAC9 (histone deacetylase 9): biochemical pActivity 7.22
- NCOR2 (nuclear receptor corepressor 2): biochemical pActivity 5.13

Compound: PMID29671355-Compound-47a
